Phenotype: resistance to chemicals: decreased (antimycin A)
Species: Saccharomyces cerevisiae S288C
Database: Saccharomyces Genome Database phenotype annotations
Parent terms: is a resistance to chemicals: decreased

Genes whose perturbation gives this phenotype (13):
- ATP11 (Atp11p): null, homozygous diploid, competitive growth PMID:16738548
- ATP12 (ATP synthase complex assembly protein ATP12): null, homozygous diploid, competitive growth PMID:16738548
- ATP2 (F1F0 ATP synthase subunit beta): null, homozygous diploid, competitive growth PMID:16738548
- ATP7 (F1F0 ATP synthase subunit d): null, homozygous diploid, competitive growth PMID:16738548
- EMI1 (Emi1p): null, homozygous diploid, competitive growth PMID:16738548
- FMC1 (Fmc1p): null, homozygous diploid, competitive growth PMID:16738548
- MDL2 (ATP-binding cassette permease MDL2): null, homozygous diploid, competitive growth PMID:16738548
- RPL9A (60S ribosomal protein uL6 RPL9A): null, homozygous diploid, competitive growth PMID:16738548
- SPO7 (Nem1-Spo7 phosphatase regulatory subunit SPO7): null, homozygous diploid, competitive growth PMID:16738548
- TSA1 (thioredoxin peroxidase TSA1): null, homozygous diploid, competitive growth PMID:16738548
- UBP8 (ubiquitin-specific protease UBP8): null, classical genetics PMID:30077637
- YCK3 (casein kinase YCK3): null, homozygous diploid, competitive growth PMID:16738548
- YME1 (i-AAA protease YME1): null, homozygous diploid, competitive growth PMID:16738548
